Gene set: ror2
Species: Homo sapiens
Database: Harmonizome dataset GeneRIF Biological Term Annotations
Description: receptor tyrosine kinase-like orphan receptor 2. The protein encoded by this gene is a receptor protein tyrosine kinase and type I transmembrane protein that belongs to the ROR subfamily of cell surface receptors. The protein may be involved in the early formation of the chondrocytes and may be required for cartilage and growth plate development. Mutations in this gene can cause brachydactyly type B, a skeletal disorder characterized by hypoplasia/aplasia of distal phalanges and nails. In addition, mutations in this gene can cause the autosomal recessive form of Robinow syndrome, which is characterized by skeletal dysplasia with generalized limb bone shortening, segmental defects of the spine, brachydactyly, and a dysmorphic facial appearance. [provided by RefSeq, Jul 2008] (NCBI Entrez Gene Database, 4920)
Set type: biological term
Association: gene-biological term associations from literature-supported statements describing functions of genes
Measurement: association by literature curation

Genes (16):
- ROR2 (ROR family WNT receptor 2)
- WNT5A (Wnt family member 5A)
- CASR (calcium sensing receptor)
- WNT3A (Wnt family member 3A)
- VHL (von Hippel-Lindau tumor suppressor)
- MB (myoglobin)
- WTIP (WT1 interacting protein)
- AKT1 (AKT serine/threonine kinase 1)
- BMPR1B (bone morphogenetic protein receptor type 1B)
- FZD2 (frizzled class receptor 2)
- MMP2 (matrix metallopeptidase 2)
- CTNNB1 (catenin beta 1)
- CDX2 (caudal type homeobox 2)
- ROR1 (ROR family WNT receptor 1)
- YWHAB (tyrosine 3-monooxygenase/tryptophan 5-monooxygenase activation protein beta)
- SYK (spleen associated tyrosine kinase)
